# Platelet, Undefined

Organism: Mus musculus
Source: CellMarker 2.0
Tissue: Undefined
Condition: normal

Marker genes (26):
- Acp2 (acid phosphatase 2, lysosomal): reported as LAP; company (PMID )
- Bsg (basigin): reported as CD147; company (PMID )
- Cd109 (CD109 antigen): reported as GARP; company (PMID )
- Cd151 (CD151 antigen): company (PMID )
- CD42a: company (PMID )
- CD42b: company (PMID )
- CD42c: company (PMID )
- Cd44 (CD44 antigen): company (PMID )
- Cd47 (CD47 antigen (Rh-related antigen, integrin-associated signal transducer)): company (PMID )
- Cd63 (CD63 antigen): company (PMID )
- Cd69 (CD69 antigen): company (PMID )
- Cd9 (CD9 antigen): company (PMID )
- Cd93 (CD93 antigen): company (PMID )
- Fcer1g (Fc receptor, IgE, high affinity I, gamma polypeptide): reported as CD23; company (PMID )
- Gp6 (glycoprotein 6 platelet): company (PMID )
- GPIb: company (PMID )
- Itga2 (integrin alpha 2): company (PMID )
- Itga2b (integrin alpha 2b): reported as CD41; company (PMID )
- Itga6 (integrin alpha 6): company (PMID )
- Itgav (integrin alpha V): reported as CD51; company (PMID )
- Itgb3 (integrin beta 3): reported as CD61; company (PMID )
- Lamp1 (lysosomal-associated membrane protein 1): reported as CD107a; company (PMID )
- Lamp2 (lysosomal-associated membrane protein 2): reported as CD107b; company (PMID )
- Mpl (Mpl proto-oncogene, thrombopoietin receptor): reported as CD110; company (PMID )
- Selp (selectin, platelet): reported as CD62P; company (PMID )
- Spn (sialophorin): company (PMID )

Cell Ontology: CL:0000233
